nr1h3
Homo sapiens, Harmonizome dataset GeneRIF Biological Term Annotations

nuclear receptor subfamily 1, group H, member 3. The protein encoded by this gene belongs to the NR1 subfamily of the nuclear receptor superfamily. The NR1 family members are key regulators of macrophage function, controlling transcriptional programs involved in lipid homeostasis and inflammation. This protein is highly expressed in visceral organs, including liver, kidney and intestine. It forms a heterodimer with retinoid X receptor (RXR), and regulates expression of target genes containing retinoid response elements. Studies in mice lacking this gene suggest that it may play an important role in the regulation of cholesterol homeostasis. Alternatively spliced transcript variants encoding different isoforms have been found for this gene. [provided by RefSeq, Oct 2011] (NCBI Entrez Gene Database, 10062)

Set type: biological term
Association: gene-biological term associations from literature-supported statements describing functions of genes
Measurement: association by literature curation

Genes (15):
- AGER (advanced glycosylation end-product specific receptor)
- CYP7B1 (cytochrome P450 family 7 subfamily B member 1)
- ECE1 (endothelin converting enzyme 1)
- ECE2 (endothelin converting enzyme 2)
- LRP1 (LDL receptor related protein 1)
- MMEL1 (membrane metalloendopeptidase like 1)
- MMP3 (matrix metallopeptidase 3)
- MMP9 (matrix metallopeptidase 9)
- NR1H2 (nuclear receptor subfamily 1 group H member 2)
- NR1H3 (nuclear receptor subfamily 1 group H member 3)
- PLAT (plasminogen activator, tissue type)
- PLG (plasminogen)
- RORA (RAR related orphan receptor A)
- RORC (RAR related orphan receptor C)
- TTR (transthyretin)
